Gene list: GDM1 HAEMATOPOIETIC AND LYMPHOID TISSUE
Species: Homo sapiens
Database: Enrichr library Cancer Cell Line Encyclopedia
Set type: genes highly expressed in a cancer cell line relative to other lines
Resource: https://portals.broadinstitute.org/ccle/home

Genes (316):
SPAG6, HAVCR2, OR2L13, PLD4, CFAP210, GAPT, TXK, CLDN15, PTH2R, CALHM6, FCER1A, LINC00921, NRXN2, FAM43A, LTB4R, CD33, SERPING1, CYSLTR1, LRRC70, LOC284998, GNA15, SLC12A5, GHRL, HPGDS, MED12L,
LAT2, SLA2, SLC4A5, IRF5, MLC1, ARHGAP25, SLC25A30, KIAA0087, ICAM4, ZNF22-AS1, LILRB2, RIPK3, PKD2L2, PARVG, CD300A, ADGRG5, BRF1, SOX18, SNAI3, GYPE, TIPE2, ITGA9, CD244, CEACAM21, EXD3,
ANGPT1, CRMA, FES, IL10RA, PADI4, ITM2A, PRKCQ, NCKAP1L, RUNX1, ITGAM, TESPA1, ZBTB16, PMCHL1, OPRL1, ADGRE2, PIK3R6, C11orf21, FAM219B, CACNB4, ZNF467, TRPC2, IL18BP, CD164, TMEM71, TLX1,
HTRA3, PECAM1, CD7, LAIR1, LCP2, RAD52, LOC439949, NFE2, TREML2, NYNRIN, SLC39A3, RIN3, ARHGAP9, TAGAP, ASB12, CD300LF, AGAP2, HOPX, SH3GL1P2, PAN3-AS1, MPL, CEL, PLCB2, RASGRP3, STARD9,
DNMT3B, CYTL1, TEC, BHLHE23, C20orf203, LOC100616668, ERG, N4BP2L2, CSF3R, CALCRL, CD3D, RGL4, LST1, GIMAP7, BIN2, MS4A7, ACY3, KCNIP2, AHI1-DT, ZNF474, VNN1, AIF1, SIGLEC5, CX3CR1, DYNLT5,
COL24A1, LOC100507392, CYP2A7, ARHGAP22, DLGAP3, EFCC1, CEACAM4, BAALC-AS2, TMEM221, CDH26, LOC155060, LYL1, STYXL2, LRRC25, SNX20, TRANK1, SPINK2, LOC144571, LRRC8C-DT, TSPAN32, FCGR2B, CIDEB, SMYD3, IGLL1, INKA1,
ZNF792, MYCT1, SUFU, SVOPL, IRAK3, MGC16275, NME8, CTSW, RUFY1, ARRB1, LILRA1, CIITA, MYO1F, LILRA2, IL3RA, MYOZ3, GTF3C5, ACAP1, PROX2, MYCN, CRYGD, FGD5, FAM110D, ATP8B4, CSF1R,
GCSAML, RNASEH2B, SH2D3C, SUSD3, NRGN, CALN1, TMEM163, CD93, CASS4, ATP12A, SELP, GIMAP6, EDA2R, GFI1B, KIRREL3-AS3, FXYD6, SHANK3, NLRC3, HBD, MMRN1, SNORC, TIE1, CYP4F22, XKR4, SMIM24,
SLA, EMID1, TBXAS1, CCR7, BAALC, UBOX5, TFAP2E, RASGRP4, CABIN1, TYROBP, STAB1, LOC100505976, USF1, NDST3, GPSM3, IQSEC3, RGS14, EFHC2, ARHGAP27P1, FLJ90757, VSIG4, CD34, AMPD3, LOC100130992, ST6GAL2,
DOK1, APOBR, KLRG1, SCARF1, TBC1D10C, PRAM1, PRR5L, SPI1, CYTH4, TNFSF8, PLVAP, VWF, ELK3, SIPA1, IKBKB, LOC100506496, NPR3, HLA-DPB1, KIF25-AS1, LOC641467, TNNI2, M1AP, CHMP6, LOC284933, FBXW9,
ITGA2B, GIMAP1, SIGLEC17P, C9orf43, WNT8A, WRNIP1, CD52, S100Z, KLHDC1, CSF2RA, LOC100505710, GAB3, KIT, HESX1, LOC283194, SELPLG, ABRAXAS1, TBKBP1, HCK, FAM30A, FLJ38379, RAB37, ARL11, ADAM28, OLIG1,
NT5M, USP20, PTK2B, OLFM4, CD37, TRAV22, PTH2, DPEP2, ULK3, FCER1G, GBGT1, LTC4S, KCNK17, MATK, LOC100505573, HEMGN, P2RY14, GPR21, PRKCB, MNX1, UBA7, DGKZ, TNFSF4, P2RX1, CD84,
MEX3B, MACROH2A1, PIK3R5, SDS, CFP, TAL1, ZNF804B, HTR1F, SH2D1A, ARRB2, PRDM16, PPM1F, GPR174, LINC00173, ROBO4, VNN2
